Gene set: 19286929-SuppTable2q
Species: Homo sapiens
Database: Harmonizome dataset GeneSigDB Published Gene Signatures
Study: PMID:19286929
Link: http://genesigdb.org/genesigdb/signaturedetail.jsp?signatureId=19286929-SuppTable2q
Set type: PubMedID
Association: gene-PubMedID associations by PubMedID of publication reporting gene signature
Measurement: association by data aggregation

Genes (1141):
ENOX2 ARHGAP42 TOX3 SNCAIP UNC13C RNASE6 THOC2 MECOM RMP64 CALHM6 CFAP97 TRIM14 CSMD3 H2AC4 PLEKHA6 XPOT HDAC5 EFNA5 RBBP6 LCMT1 CLVS2 EVI2A DUSP7 ATM GREB1
CALHM2 TMEM86A HMG20A FLJ22184 APCDD1 FASTKD3 DDAH1 ABCD2 RSPO2 PRICKLE1 TMEFF1 C9orf152 ATG5 RTP3 SLX1B NAP1L2 CFAP20 SENP7 HYCC1 RPS16 TPGS2 CPSF2 MITD1 CEP15 MUS81
HDC INTS8 MAGI3 DDO JKAMP RBM8A HYCC2 CAAP1 U2SURP HACD4 CCDC28A ZNF616 RPS3 NUDT13 PLEKHG3 NUP58 SH3BP5L SCRN3 METTL15 SNX16 SRBD1 TIMELESS THY1 KANK3 APEX1
MPZL1 TMPRSS11F SLC2A13 TTC32 KITLG SRSF10 PFDN4 POLR2H NEUROD1 RAI1 WDR33 RPL23 TSC1 SHPRH HIVEP3 PANK1 RPL35A MBD5 SPATA13 MTERF4 STXBP4 LBH CMPK2 POLD3 ST6GAL1
TMOD1 METTL3 MACC1 NFIB COG8 ABHD14A XPO1 WRAP73 YLPM1 GLCCI1 MARVELD1 PHF11 KLHL13 CCNB1IP1 OR11H4 KANK4 ATIC PVT1 OCA2 PPIA TTF2 PPHLN1 FAM78A ZFAND5 TTC14
ATRX CEP95 USHBP1 SCOC LMO2 SUV39H2 RBPMS BTG1 ENDOD1 SAMD9L RBM5 ATG4C SMIM5 KIFBP GHR MTERF2 EFNB2 CFAP91 RPL22 ELOVL6 PABPC5 FAM168A OR51E2 EIF4G3 FAM193B
HELLS ANKRD12 GREM2 ZFP30 PCM1 CHST7 WAS PRDM15 ORC5 SATL1 RPS17 DENND11 H2AC25 ADNP2 MEIOC RPS7 EBPL PTCD2 TRUB2 EPHA7 WRN SUGCT TSGA10 DEPDC1 MOGS
GLIPR2 BST2 RBL2 MYCT1 CZIB HDHD3 GFOD1 BRWD3 TMEM18 SYNM DNAJC24 TIMM21 DUSP18 RCSD1 TOMM7 SYNE2 FSCN1 SAYSD1 MTUS1 MAGIX ARMCX1 ARMCX3 CCDC167 PPIP5K2 CEP78
KANSL1L EFR3B RIPPLY3 MTO1 NPPA ATXN3 TTC13 ACVR2B CC2D2A CPM GALNT7 RPL37 TOR4A CEP350 PSTK DCK FAT4 SLC16A12 NABP1 FAM241A AFG1L EXO5 C15orf40 RBM3 VPS54
RPL9 ASPH SLFN5 TRA2B CHN2 TMEM167A DLGAP4 TRIL SLITRK6 ATOH1 ETFBKMT TRMT2B SERAC1 RBBP5 TRAM2 DBNDD2 AP3M1 TNC ID3 FLCN CD200 DCBLD1 FAAP20 RC3H1 VPS13A
PKDCC ZNF443 CBY1 CCP110 EEF2K ICE2 NTAQ1 TRIM47 OARD1 MRPS25 MTDH TRMT11 ASH2L ST8SIA4 ASIP SEMA3E RBM12B LFNG RBM14 SKA2 FASTKD5 STX2 PKHD1L1 JOSD2 NPTX1
KXD1 POLK PCDH17 PPIL3 SLFN12L SLC25A19 CTBP2 RO60 ID4 RPS6KA5 OTOP1 NOSTRIN C18orf54 EMP3 DCP2 UGT2B7 RPL26 GSKIP MED20 ZNF442 RBMS1 FKBP3 MKKS ZNF579 NARF
TMEM229B RPS28 BMPER MTMR9 DTX3L ANKRD24 CLDN8 TASP1 DLL4 VEZF1 KAT2A GASK1B FAM111A GALNT13 ASCC3 SP100 SSBP2 MMAB GATM NSUN4 F13A1 PPCS TAFAZZIN PDLIM5 SAXO2
WDR48 AFG2A LYRM2 MECP2 RIGI RCOR3 KDM5A REXO4 TREML4 GFOD2 ATAD5 SPICE1 ATP23 CBX5 CAMP SLC67A2 SYT11 TMEM263 XPO4 UPF2 AGO4 TENT5A CREB1 ZIK1 FAM216B
SEC62 CAND1 PLXND1 METTL16 CALB1 ZNF526 CHAC2 DCUN1D2 RALGPS1 OLFML1 SFPQ ACYP1 PCSK5 RPL10 MEAF6 ZNF764 PLEKHM1 TTF1 CENPK H2BC21 NCKAP1L WAC FAM13C TUBB6 PGGHG
WDFY4 KIF20B MAP3K2 EVA1A TMEM39B OXLD1 GRM5 SHISA2 RSPH4A AHSA2P POMGNT2 RPL5 UQCC6 YPEL2 C2orf68 GRM4 RPL38 ST3GAL2 RUFY1 CHCHD2 DENND2D SIRT5 PPAT KLHL17 TRIM10
NUDCD1 EXOSC4 SERF1A DCAF12 TASOR CYGB GPT CACHD1 VAMP5 QSER1 RPS2 FCMR GABRA2 HERC2 HMMR METTL8 ZNF846 RNPC3 ANKS1B FOXK2 RREB1 TMEM230 DDHD2 RRM2B CSN2
MTARC1 WDR19 SMTN ID2 BCDIN3D GID8 EFCAB7 CHIC1 CHCHD6 PORCN PURG MIEN1 IFT70A JAG1 PYHIN1 CHCHD5 SREK1IP1 GABRG1 PDE8B CCDC66 DHX57 TM6SF1 FBLIM1 HUS1 OSR1
AP1S2 QKI BRD3 GOLGA1 PIGR RPS3A B3GNT9 RNF213 SLC38A9 TMEM243 RNF135 RIPPLY2 EEF1AKMT1 SUCO PLEKHD1 METTL21A C6orf136 ZPBP CIART FAM120B CSRNP2 GOLPH3L NUB1 TMEM88 IKBIP
CSNK1G1 VPS26C BRIX1 TRIM41 CALHM5 GEMIN4 ING3 KDM4C LRRFIP1 SWT1 EPHA3 NARS2 NGLY1 SLC5A3 WDR6 SMIM11 BEX2 ZXDC PHF20L1 PRRC1 CIRBP RFFL CPAP POLG ATP5MK
NAP1L3 NUP210 ERGIC1 DPYSL3 NUDT2 LRRC45 SRSF9 HELZ RPA3 INIP AZIN1 NDNF CLN3 BLCAP ZNF770 NBAS RBM43 SEMA3G ZNF559-ZNF177 MGAT5 NFIC ZNF395 L3HYPDH STAP1 CD55
ARAP3 TTC3 DCUN1D5 PEX26 AMZ1 ATAT1 GABRA1 SFI1 ARHGEF6 PRRC2A SLC9B1 GGA2 FAM156A EVA1B HMGA2 CUTA NKAP B3GALNT2 LMAN1 TSPAN14 TPD52L2 WDFY1 MRPL34 TRIM24 NEMP1
PDZD2 PFAS PTER TVP23B ISY1 SETBP1 TCEAL1 C5orf22 ASXL1 TTPAL SNAI1 ERCC6L2 TSPAN32 R3HDM1 PGPEP1 LSM10 FGD4 CDADC1 GFRA1 PRR5L ANGPTL2 PHYHIPL PLXNA1 EEF1A1 POLRMT
CHCHD7 NSMAF CPS1 CEP192 EXOC5 CCDC88A RPS6KA6 PRDM16 SEH1L NPHS2 TTC33 NCALD EXT1 CDKL4 ASPA MRPL36 CIITA IFI16 DHDDS PI4K2B SNX33 TTC5 UBXN10 HILPDA ZBP1
GBP2 TAF15 RCBTB2 ANKRD50 GMCL2 CARM1 HMGXB4 ZNF704 PGM2 PGM2L1 HOATZ TARDBP ZMAT1 RWDD4 MIER3 GOPC MTPN RPS14 DARS1 ATL1 HCLS1 CBX4 RPS25 DNAAF11 MTRR
SRSF7 RAD52 GABRP SMTNL2 SAMD5 MGAT3 RPLP1 ANPEP ST3GAL1 RIF1 YIPF2 MFAP3L LYZ TIMCC TMBIM1 FAM171A1 IFT70B CHST14 P2RY10 CDV3 TCAF1 MSL3 HJURP ARMCX2 GGTA1P
FAM221A RRM2 GNPDA1 PDE4DIP CHD9 DDB2 RDM1 PAGR1 HPCAL4 TEKT4 NCBP2 PIK3R6 HDDC3 FYB1 H19 ST6GAL2 ELAVL1 SULF2 TEX30 TMLHE PLAC8 SIRAL1 EXOC3L1 PNKD ZC2HC1A
STX11 MED19 XPO7 GPATCH8 MARF1 CORO1A RINL PUS7L CCDC7 CYS1 C5orf63 TTI1 GYG1 QRSL1 DIPK2A CRYZL1 NEXN RBM12 ANGEL2 UTP23 IL33 NAB2 MRE11 TSLIG2 SPNS2
SOCS2 NUP37 ASH1L TMPRSS2 CCDC85A PRR18 SLC45A4 RPLP2 C1orf54 KDM5C MOB3A LRP4 C16orf54 TNFSF10 MEG8 ST13 RPL37A SLC25A42 SPECC1L CYTH4 COG4 TYR HDAC2 CCDC69 ABHD1
LNPK PPIG CLMP LTB OLFML3 KATNIP CENPC GSAP LIG4 WDR5B LRIF1 ELAVL2 FTSJ1 GALNT3 CST7 KCTD14 ABHD14B SIGMAR1 DENND5B WASHC3 B3GNT8 ADO PIP MTERF1 DNAAF9
ASXL2 C2CD5 TTLL1 TRPC2 GMPR2 FAM50A PXDN H3C4 RPS18 TIFAB NAV2 ST8SIA2 ZFTRAF1 SNX6 HBS1L TMEM129 RBMX EZH1 ACAP1 KLHL28 STRBP IRF8 CFAP161 TAF3 ARSJ
DNMT3A CXXC4 TAF12 RBMS3 TTLL4 MASTL KMT5B ZNF524 MRPL39 CYBC1 CHD6 TRIM32 VPS33A INTS10 ZNF563 DIS3L ANKRD27 RPL13A SRR DAZL TSPAN4 VSIR TMEM79 BBS12 MIS18BP1
SLC46A3 HS2ST1 CHD1 SRD5A1 RPL34 MANSC1 NUP85 PACS1 RSAD2 GULP1 SMG6 GLS MSL3B ZNF175 MAPDA DCUN1D3 PTCH1 C19orf38 PRPS1 WASHC4 RPGR HNMT ZWINT TTC21B ACYP2
UTP11 GNPDA2 RUSF1 PHF8 ACBD5 VSNL1 TBC1D30 DZIP1 RBM10 EEF1AKMT2 HIKESHI NEDD1 TEX9 OGT AOPEP TTC9C RPRD2 OR2AG2 STXBP5 ARID2 CUL9 RPS6KA2 SNAPC3 PAPOLG SLF2
GBP1 IL17RD FHOD1 SPTLC1 CENPP FSTL5 BET1 TCIM PXYLP1 ARMCX4 SNX27 TAF9 TRPM2 EYA1 NPC2 NAA60 ACO1 SERTAD4 ALG6 AP3M2 SYN2 BAZ2B ETAA1 GALNT2 RPS8
MAN1A1 ANTXR1 NAV1 RHBDD1 CCDC93 ZNF726 RFX3 MPLKIP NOSIP ROBO2 SMC6 MFNG LRP6 GIGYF2 MPP1 YPEL3 DDX17 ELP6 DBP MIS12 POMK NSD1 OCRL ASTN2 AGFG1
ZNF595 DISP1 SSBP3 SDHAF3 TMEM80 CASD1 DTNA GRID2 MBNL3 KBTBD7 MNS1 TRIM37 POLI PRDM8 PWWP2B POLR2K SRP54 ECM2 ZFTA DNAAF1 BLOC1S5 FAM114A2 LIMD2 ARAP1 CCN1
CR2 CAPS2 GMCL1 TMTC2 TFPI2 ZNF518B FPGT C19orf12 ST3GAL6 SRRM1 SFRP2 SLC60A1 GFM2 EMSY LRRC19 NLRC3 TDO2 RPS11 CHORDC1 SIKE1 SIRT3 YEATS2 NAA25 TAX1BP1 SUPT20H
KRABD3 GALNT4 RAI2 KMT5C DYNLL1 HCK ECSCR CPEB1 FHDC1 SHLD1 PTBP2 IRAG2 C7orf25 TMEM126B RPS29 DNAJC18 NSUN6 ABHD8 TMEM218 PACC1 ZMYM6 OMA1 TOP2A OOSP1 AMZ2
NUAK1 TRMT1L GAD1 AFAP1L2 CEP19 CBX1 RASAL3 AEBP2 CCDC18 SEMA6D HAPSTR1 ZNF878 MUM1 EPM2AIP1 HNRNPA2B1 DNAAF10 SMYD5 C14orf39 ZMAT3 HIBCH HDAC11 TIMM8B HEATR5B HMGCS1 INTS3
NNAT TMEM150A NHLRC2 EVI2B HEXIM1 PRPF38B TADA2A COG6 AGO1 TSPYL4 CEP170 PRCP DACH2 SDHAF4 MZB1 TBC1D2B HEATR6 INTS9 SLC22A25 DCUN1D1 POT1 RPS23 DPP4 PGR MMAA
PNRC2 EXOC8 ACOT11 EPHA4 MTHFD1 TMEM132C TRMT10B FASTKD1 TRAPPC13 COQ10B RAD51AP1 HMGCLL1 DENND2B RPP14 SANBR BBS10 ARL14EP INTS4 MRPL49 RASSF9 KAT6A SSH1 EFNA1 PRPF40A GLRB
MLH3 HDHD2 ZNF14 AFAP1 MYNN STBD1 DMXL1 DNM3OS NATD1 ATG16L2 NUDCD2 RPS13 NDST4 GBP3 FUT9 ZMPSTE24 MPPE1 ARHGEF25 CSTF2 QTMAN DLEU2 RIMS1 H2BC17 ARID4A TMCO6
NEMP2 CPSF6 CELF2 B3GALT2 SNRNP48 SFXN4 DHODH PRICKLE2 BPGM AFAP1L1 ZNF274 FUS RPS24 LURAP1L KLHL23 WHRN GRPEL2 OR51B6 MBTD1 EFHC1 ZNF267 EIF2D SNN ROBO1 CPTP
PBDC1 ARF6 AGO3 TOMM70 PLXNB1 SNAPC1 ORMDL1 LRCH1 ZNF790 GPR137B SHROOM4 SYNPO2 MBNL1 EVL MTHFR NDUFS4 RNPEP EPC1 FERRY3 LYRM9 H2BC4 LDLRAD4 TSPAN12 RPIA TMEM119
TEX11 NGEF CYFIP1 TLL1 CEMIP2 TPST1 CFAP141 KMT2E ARSB ZNF667 CXADR GMDS DNAI4 AP5Z1 UFSP2 ABHD6
